Organism: Candida tropicalis MYA-3404
Source: Gene Ontology annotations
Aspect: molecular function
Evidence codes: IEA electronic annotation

Genes annotated directly (1):
- GDI1 (Gdi1p): enables, IEA

GO term: Rab GDP-dissociation inhibitor activity
Prevents the dissociation of GDP from the small GTPase Rab, thereby preventing GTP from binding.
Identifier: GO:0005093
Parent terms: is a GDP-dissociation inhibitor activity
